Organism: Mus musculus
Source: Enrichr library CellMarker 2024
Set type: marker genes of a cell type
Resource: http://bio-bigdata.hrbmu.edu.cn/CellMarker/

Genes (17):
Cited2, Etv6, Flii, Foxp1, Gata1, Gata2, Itga2b, Itgb3, Mef2c, Meis1, Mpl, Pbx1, Pf4, Plek, Stat3, Vwf, Zfpm1

Gene set: Megakaryocyte Bone Marrow Mouse
